Gene group: Ch-nh group oxidoreductases (OXRCHNH)
Species: Drosophila melanogaster
Database: FlyBase gene groups
Identifier: FBgg0000998
Parent terms: subgroup of Oxidoreductases (OXR)
Child terms with annotated genes: Unclassified ch-nh oxidoreductases (OXRCHNH-U) (4); Ch-nh oxidoreductases, oxygen as acceptor (OXRCHNHO) (6); Ch-nh oxidoreductases, nad or nadp as acceptor (OXRCHNHNAD) (11)

Unclassified ch-nh oxidoreductases (OXRCHNH-U) (4):
Etf-QO, Sardh, se, slgA

Ch-nh oxidoreductases, oxygen as acceptor (OXRCHNHO) (6):
- CG10561 (uncharacterized protein)
- CG5653 (uncharacterized protein)
- CG6034 (uncharacterized protein)
- CG7460 (uncharacterized protein)
- CG7737 (uncharacterized protein)
- CG8032 (uncharacterized protein)

Ch-nh oxidoreductases, nad or nadp as acceptor (OXRCHNHNAD) (11):
Dhfr CG8665 P5cr-2 pug CG9471 P5cr CG7560 CG4872 LKRSDH Dhpr Nmdmc
